microRNA set: negative regulation of angiogenesis (GO:0016525)
Species: Mus musculus
Database: miEAA, GO Annotations indirect mature

microRNAs (159):
mmu-miR-297a-5p mmu-miR-1955-3p mmu-miR-743b-3p mmu-miR-9-5p mmu-miR-1187 mmu-miR-3102-3p mmu-miR-466i-5p mmu-miR-3089-5p mmu-miR-466o-3p mmu-miR-692 mmu-miR-297c-5p mmu-miR-743a-3p mmu-miR-1903 mmu-miR-3082-5p mmu-miR-672-5p mmu-miR-544-5p mmu-miR-351-5p mmu-miR-875-5p mmu-miR-669f-3p mmu-miR-125a-5p mmu-miR-466p-5p mmu-miR-23b-3p mmu-miR-21a-5p mmu-miR-1894-5p mmu-miR-3071-5p
mmu-miR-1199-5p mmu-miR-377-3p mmu-miR-141-3p mmu-miR-466f-3p mmu-miR-329-3p mmu-miR-759 mmu-miR-5110 mmu-miR-1b-5p mmu-miR-137-3p mmu-miR-343 mmu-miR-185-5p mmu-miR-466d-3p mmu-miR-1192 mmu-miR-466n-3p mmu-miR-335-3p mmu-miR-124-3p mmu-miR-2136 mmu-miR-136-5p mmu-miR-26a-5p mmu-miR-1a-3p mmu-miR-5135 mmu-miR-146a-5p mmu-miR-29c-3p mmu-miR-297b-5p mmu-miR-434-3p
mmu-miR-680 mmu-miR-1247-5p mmu-miR-132-3p mmu-miR-340-5p mmu-miR-494-3p mmu-miR-301b-3p mmu-miR-122-5p mmu-miR-466a-3p mmu-miR-33-5p mmu-miR-17-5p mmu-miR-362-5p mmu-miR-29b-3p mmu-miR-126a-3p mmu-miR-3097-3p mmu-miR-211-5p mmu-miR-22-3p mmu-miR-466l-5p mmu-miR-128-3p mmu-miR-582-5p mmu-miR-3105-3p mmu-miR-677-5p mmu-miR-19b-3p mmu-miR-214-3p mmu-miR-144-3p mmu-miR-451a
mmu-miR-324-5p mmu-miR-5101 mmu-miR-466e-5p mmu-miR-34b-5p mmu-miR-7b-5p mmu-miR-467g mmu-miR-3085-3p mmu-miR-466k mmu-miR-362-3p mmu-miR-466d-5p mmu-let-7b-5p mmu-miR-143-3p mmu-miR-495-3p mmu-miR-190a-5p mmu-miR-24-3p mmu-miR-3102-5p mmu-miR-15a-5p mmu-miR-181a-5p mmu-miR-466e-3p mmu-miR-344d-3p mmu-miR-206-3p mmu-miR-149-5p mmu-miR-204-5p mmu-miR-139-5p mmu-miR-764-5p
mmu-miR-3104-3p mmu-miR-466i-3p mmu-miR-10b-5p mmu-miR-410-3p mmu-miR-335-5p mmu-miR-376b-3p mmu-miR-466m-3p mmu-miR-203-5p mmu-miR-148a-3p mmu-miR-27a-3p mmu-miR-709 mmu-miR-1264-3p mmu-miR-3473c mmu-let-7e-5p mmu-miR-1198-5p mmu-miR-199a-5p mmu-miR-717 mmu-miR-421-3p mmu-miR-1968-5p mmu-miR-5113 mmu-miR-380-3p mmu-miR-665-3p mmu-miR-344e-3p mmu-miR-466a-5p mmu-miR-425-5p
mmu-miR-761 mmu-miR-10a-5p mmu-miR-27b-3p mmu-miR-145a-5p mmu-miR-669m-3p mmu-miR-103-3p mmu-miR-3473b mmu-miR-223-3p mmu-miR-3112-5p mmu-miR-29a-3p mmu-miR-3965 mmu-miR-599 mmu-miR-541-5p mmu-miR-1195 mmu-miR-142a-3p mmu-miR-30e-5p mmu-miR-7a-5p mmu-miR-297b-3p mmu-miR-1188-5p mmu-miR-758-3p mmu-miR-1970 mmu-miR-324-3p mmu-miR-3064-5p mmu-miR-5119 mmu-miR-3083-5p
mmu-miR-690 mmu-miR-3082-3p mmu-miR-23a-3p mmu-miR-31-5p mmu-miR-200a-3p mmu-miR-511-3p mmu-miR-125b-5p mmu-miR-1969 mmu-miR-881-3p
